Organism: Homo sapiens
Source: Gene Ontology annotations
Aspect: molecular function
Evidence codes: IBA biological aspect of ancestor; IDA direct assay; IEA electronic annotation; NAS non-traceable author statement; TAS traceable author statement

Genes annotated directly (4):
- CHIA: enables, NAS PMID:10548734; IDA PMID:19435888; TAS; IBA; 1 more
- CHIT1: enables, IDA PMID:11085997; TAS PMID:7836450; TAS PMID:9748235; IBA; 1 more
- CTBS (chitobiase): enables, IBA; IEA
- OVGP1 (oviductal glycoprotein 1): enables, IBA

Shown not to apply (2):
- CHI3L2: enables, IDA PMID:22742450; IBA
- CHI3L1: enables, IDA PMID:8245017; IDA PMID:9492324; IBA

GO term: chitinase activity
Catalysis of the hydrolysis of (1->4)-beta linkages of N-acetyl-D-glucosamine (GlcNAc) polymers of chitin and chitodextrins.
Identifier: GO:0004568
Parent terms: is a hydrolase activity, hydrolyzing O-glycosyl compounds
Child terms with annotated genes: endochitinase activity (2)
